# ZNF155 (zinc finger protein 155)

Organism: Homo sapiens
Source: ChEA3 tissue library, breast
Content: genes co-expressed with the factor in samples of this tissue

Co-expressed genes (300):
SLC7A15P, MYO5BP2, TEDDM2P, NONO, PARD6A, IFT52, MYO5BP1, RP11-466G12.2, AC062016.1, PKP4P1, RP11-188P8.3, RP11-861L17.2, IGKV3D-34, IGKV3-34, CTD-3073N11.7, NODAL, OR52L1, OR10X1, RP11-275A14.1, MYO5BP3, AC000362.1, AC073465.2, PPP1R26P3, RP11-575C1.1, TAS2R41,
SLC35G6, AC005033.6, RP11-707E21.1, GNAI2P2, PPP1R26P5, MTND1P31, AC084290.2, RPL18P13, RP11-343C2.10, OR7E130P, RPL3P1, RP11-144M17.1, TSSK4, RP11-129H15.1, RP11-63N3.2, MAGEA13P, DNAJC18, ABCC12, MTND5P3, HIC2, RPL26P35, IGHV3OR16-12, RP5-930J4.5, RP11-311P8.2, RPL36AP13,
FSHR, SNX18P5, RP11-109L13.1, RP4-736I12.1, NR1D2, SNRPGP16, MTND2P25, EIF3IP1, C3orf85, FCF1P9, RP11-775B15.3, SUB1P4, RP11-201K10.3, SH2D6, RPL17P40, TRBV7-1, OR51B8P, AC213203.1, LRRN4, RP11-597A11.3, IMPDH1P10, OR11H13P, RPL6P8, OR1D4, LYZL6,
GARIN3, UBAP1, RP11-642D6.1, SDAD1P2, EQTN, RP11-337C18.4, RP11-762J3.1, DNTT, OR52S1P, ASS1P2, PPP1R26P1, AK6P2, OR5P2, NACAP6, JMJD6, RP11-1267H10.2, PEBP1P3, NBPF22P, RP1-209B5.2, SSU72P1, AC139103.1, CORO7, FAM231A, RP11-457D20.2, NANOGP8,
GLYCAM1, RP11-107C16.2, HECA, RP3-492P14.2, MAP1LC3B, KCNA4, RP11-452K20.1, IFFO1, OR7A11P, SLC25A31, RPL7P3, AC009541.1, GHRL, EXOC5, RP11-166J22.1, AC005943.2, PNLDC1, TDGP1, RP11-51C14.1, RP11-167N24.3, PTGER4P3, UBE2H, AC068491.3, KYAT1, RP11-317B17.3,
RP11-548N1.1, S100Z, SLC9A3P1, KRT18P26, CH17-128G5.1, OR5BK1P, FOXD4L1, LGALS13, DUS4L, NPAP1P4, RP11-434H6.2, MRPL42P6, RPL30P1, SLC6A6, CTA-150C2.20, RP11-294C11.8, OR5M9, ZPBP, KCTD16, ZNF487, NUDT2, RP11-49C9.2, SPATA19, VPREB3, FTHL18P,
RP11-436J20.1, AC010967.1, RP11-122L4.2, RP11-448N11.3, CYP4F10P, RP11-468N14.11, DOK4, TPRKBP1, ZNF804B, OR4A9P, OR6M3P, RBM11P1, OR52E2, NDUFS5P4, GSTZ1, SVOPL, AC013268.4, MED29, HSD17B3, OR13C9, RP11-325P15.2, LAT, RP11-694I15.7, HAS1, FADS2B,
PRF1, AC006366.3, RIMKLA, DEDD, SUMO1P2, OR4M1, LRGUK, GLULP5, PAX7, RP11-49K24.9, ZDHHC17, SLC25A53, AL928654.7, PSMC1P8, FBP2P1, PLPPR1, GCNT1P5, PSMC1P10, FAM209B, FGF22, ZNF134, TMPRSS5, FOXD4L4, MPPED2, CYP2B6,
OR5M11, ZNF57, OR6U2P, KCNH4, JCHAINP1, OR7E149P, PRKCE, CDKN2AIP, AC006026.1, BNIP3P2, QRSL1P3, RP11-407P15.2, RP11-366M4.11, PRDM16, ZNF625-ZNF20, VN1R80P, ZNF211, GLI1, RP11-50B3.1, MTATP6P18, MED20, MTCO3P8, CDK5R1, ZNF764, NME9,
SIRT1, COXFA4P2, FAM53A, TAAR1, CCDC73, BP-21201H5.1, RP11-654F3.1, GDF9, HMGB3P10, VN2R3P, NAT16, ZNF563, DVL2, ZNF416, RP11-114H24.4, GPRASP3, OR10G1P, PIH1D1, UBE2F-SCLY, MTFR2, RBM4B, KRT18P31, DLG1, BIRC8, ZNF284,
RSPH10B, ZNF600, RP11-1070B7.1, IL31RA, AC093107.7, HSPA13, CXCR3, ADAM30, ZNF749, GARIN1B, ARL5AP2, MAML3, ULK4P1, MTND4LP18, IKZF1, PLRG1, ZNF614, THAP10, SIGLEC11, ISM2, SMIM7, OSGEP, ZFR, RP11-137F15.1, TAF1A,
VPS54, ACD, FHIP1B, ZDHHC2, R3HCC1L, RP11-142L1.3, S1PR5, MAP1LC3B2, TIMM44, SLC38A1, ZNF214, ABHD17B, MTCO1P24, AC005281.1, KBTBD8, PCDHB19P, RP4-814D15.1, SPINK13, HSPH1, AP004289.1, TACR2, RP11-65E22.2, PCSK7, CTD-2298J14.1, ZNF222
